Organism: Homo sapiens
Source: miEAA, NPInter precursor

microRNAs (1):
hsa-mir-6838

microRNA set: RP11-666A8.9
